Organism: Homo sapiens
Source: ChEA3 tissue library, upper GI
Content: genes co-expressed with the factor in samples of this tissue

Co-expressed genes (300):
NUP58, RP11-844P9.2, PLCH1, C19orf25, SPMIP4, LRRC37A7P, RPS4XP23, RP11-420H19.3, RP11-360D2.2, CCDC28A-AS1, RPS20P24, CCDC200, UNC5C, CFAP144P1, PPIAL4A, ANKAR, AC012671.2, FAM238B, POTEB3, RP11-404O13.4, RP3-347M6.1, FAM153A, POLE4, RP11-349N19.2, RP11-306I1.1,
RP11-241F15.10, PFN1P8, GLMN, MRGBP, ILDR1, PRSS54, BTG3P1, ZNF487, CERT1, NIBAN3, ATP6AP1, ZPLD1, RP11-21G15.1, TMEM135, CRYBB3, AC010677.5, SDK2, TNFRSF25, COL21A1, CPXM1, FFAR1, POGZ, RPS10P20, SPRYD4, FCRL1,
ST8SIA4, MYO19, CACNA2D3, ZSCAN18, RPL18AP3, ZCCHC2, AC017081.1, AC017081.3, TMSB15B, KIAA0319L, SPTSSA, SDHDP1, PRR27, IGF2BP1, RPL18AP14, CTD-2574D22.6, FAM120B, RP11-113C12.8, DAP3P2, TBCAP1, ZNHIT3, AC008155.2, POLR3G, RPL13A, MRPS18C,
RPL29P28, AC079781.8, CBX3P5, DDX25, TMED8, YBEY, RP11-477E3.2, ZNF583, PRDM6, TMEM161A, TMEM116, SLX4, RPS20P32, POTEH, ZMYM5, CLEC4M, CDK2AP1, RPS29, ZRSR2, CTD-2206N4.4, OR8B1P, TMCO6, AP000295.9, FOXRED1, GLUD1P2,
RPL10AP1, AP000275.65, RP11-576C12.1, EID2, SLC35H1, CTD-2522E6.4, FBLN7, MNX1, BCORL1, PBDC1, IKZF4, LRRC37A9P, FBXO42, ZNF2, ZNF501, TMCC1, BCAS2, RP1L1, OPRD1, CNTN5, C13orf42, NPM1P22, DHRS2, RPS2P32, SSBP2,
RP3-415N12.1, RP3-455J7.3, RP11-446P9.1, SLC35E2B, MRAP, SLC5A10, RP11-1166P10.6, RPL35A, HAUS7, NOP56P3, RP1-283E3.4, FRS2, MED28P3, SMIM45, PPFIA2, RP11-8L18.3, CLP1, HSD17B1P1, MS4A15, NDUFAF2, SALL4, C16orf86, PARP4P2, MOG, TCF24,
RP11-216N21.1, TMA7, CALCB, NKAIN4, ANKRD31, RP11-1415C14.4, DACH2, PCDHGB9P, MKKS, TECPR2, HMGB1P24, DACT1, SLC22A31, COMMD2, EIF2B2, RP11-732A19.1, RARRES2, TOGARAM1, WNT5B, KANK4, MN1, TMEM89, RP11-429P3.2, HSPD1P2, PJVK,
PTCH1, RPS27, MTDH, AC013474.4, RAB39A, RPL23AP15, ACTR6, GTF3AP5, NAGK, CATSPER2P1, RPL26, ZPR1P1, HMGB1P21, KNOP1P4, PTPRK, SAFB, TRAM1L1, RP11-566K19.8, APOC4-APOC2, ZNF234, ABI3BP, ST13P18, SYK, RP11-241F15.7, TBX21,
SLIRP-OT1, SLC45A1, RP11-1281K21.1, RAB34, RP11-44D5.1, HERPUD2, CLK4, LRRC17, ZNF184, GEMIN7, NPM1P39, SLC34A2, DGCR6, PABPC1P7, SMG1P2, PPEF1, RPL12P1, RP11-820I16.2, DNAJC19P1, TERB1, DALRD3, CHORDC2P, AC073069.2, NUP93, TK2,
BLZF1, RERG, PLEKHM3, BTN2A3P, WSB1, DDX43, RPS4XP8, PEPD, PABPC1P8, DOK5, WAC, AC007969.5, YIPF1, CWC25, NANOGNBP3, BMP8A, ZNF441, SH2D6, PAPOLB, KLHL13, PCDH18, RAB29, RPS14P8, CHRNB3, ARL3,
ARHGAP30, RPL13AP25, MMP23A, POLR1F, IVD, F2R, TMEM175, PGAP3, RPS16, PTPN20, UBE2E3, CYB5D2, TBCC, RP1-273G13.1, FAM174A, RP11-259P15.1, DNMT1, MRC2, RNF215, RPL37A, SPDYE19P, ZNF300, RP11-9J18.1, SRFBP1, KLF2P4,
GABPA, PXDN, PIP4P2, ADAMTSL5, AC098614.1, CRELD2, FAM185BP, SORBS3, SLC4A5, ST7, SLC25A16, RP11-169K16.8, LSM8, SOX4, LTBP4, KRTAP3-1, RP11-57C13.5, JRKL, TMEM98, RPSAP69, LEO1, RPL30, CTTNBP2, ZNF696, ZNF536

Transcription factor: ZNF286A (zinc finger protein 286A)
